aminoacylase activity (GO:0004046)
Homo sapiens, miEAA, GO Annotations indirect mature

microRNAs (110):
- hsa-let-7b-5p
- hsa-miR-100-3p
- hsa-miR-1182
- hsa-miR-1207-5p
- hsa-miR-1228-3p
- hsa-miR-1264
- hsa-miR-1271-5p
- hsa-miR-1273h-5p
- hsa-miR-128-3p
- hsa-miR-129-5p
- hsa-miR-1304-5p
- hsa-miR-1305
- hsa-miR-149-3p
- hsa-miR-1827
- hsa-miR-183-5p
- hsa-miR-1915-3p
- hsa-miR-1972
- hsa-miR-203a-3p
- hsa-miR-212-5p
- hsa-miR-215-3p
- hsa-miR-216a-3p
- hsa-miR-24-3p
- hsa-miR-25-5p
- hsa-miR-30b-3p
- hsa-miR-3122
- hsa-miR-3189-3p
- hsa-miR-3192-5p
- hsa-miR-342-3p
- hsa-miR-3622b-5p
- hsa-miR-3671
- hsa-miR-3681-3p
- hsa-miR-3689a-3p
- hsa-miR-3689b-3p
- hsa-miR-3689c
- hsa-miR-3691-3p
- hsa-miR-383-3p
- hsa-miR-3913-5p
- hsa-miR-4266
- hsa-miR-4269
- hsa-miR-4284
- hsa-miR-4323
- hsa-miR-4327
- hsa-miR-4425
- hsa-miR-450a-1-3p
- hsa-miR-450b-3p
- hsa-miR-4514
- hsa-miR-4537
- hsa-miR-455-3p
- hsa-miR-4640-5p
- hsa-miR-4645-5p
- hsa-miR-4649-3p
- hsa-miR-4673
- hsa-miR-4688
- hsa-miR-4692
- hsa-miR-4695-5p
- hsa-miR-4713-5p
- hsa-miR-4722-5p
- hsa-miR-4726-5p
- hsa-miR-4728-5p
- hsa-miR-4755-3p
- hsa-miR-4763-3p
- hsa-miR-4768-3p
- hsa-miR-4779
- hsa-miR-490-3p
- hsa-miR-5089-5p
- hsa-miR-5187-5p
- hsa-miR-5197-5p
- hsa-miR-551b-5p
- hsa-miR-5582-5p
- hsa-miR-5584-5p
- hsa-miR-5693
- hsa-miR-607
- hsa-miR-6079
- hsa-miR-627-3p
- hsa-miR-629-3p
- hsa-miR-6499-3p
- hsa-miR-651-5p
- hsa-miR-6513-5p
- hsa-miR-6516-5p
- hsa-miR-671-5p
- hsa-miR-6715b-5p
- hsa-miR-6728-5p
- hsa-miR-6743-5p
- hsa-miR-6764-5p
- hsa-miR-6765-5p
- hsa-miR-6773-3p
- hsa-miR-6779-5p
- hsa-miR-6780a-5p
- hsa-miR-6785-5p
- hsa-miR-6795-3p
- hsa-miR-6799-5p
- hsa-miR-6808-5p
- hsa-miR-6812-3p
- hsa-miR-6826-3p
- hsa-miR-6828-5p
- hsa-miR-6867-3p
- hsa-miR-6873-5p
- hsa-miR-6883-5p
- hsa-miR-6887-3p
- hsa-miR-6893-5p
- hsa-miR-6895-5p
- hsa-miR-7106-5p
- hsa-miR-769-3p
- hsa-miR-7851-3p
- hsa-miR-7977
- hsa-miR-8055
- hsa-miR-887-5p
- hsa-miR-92a-1-5p
- hsa-miR-940
- hsa-miR-96-5p
